Set: MP:0011093 embryonic lethality at implantation, complete penetrance
Species: Mus musculus
Database: Enrichr library MGI Mammalian Phenotype 2017
Set type: genes associated with a phenotype

Genes (20):
a, Actb, B3galnt1, Cnot3, Dsg2, Flii, Hspa5, Klf5, Mbtps1, Mcl1, Nusap1, Pafah1b1, Pkm, Smarcb1, Tbp, Thoc1, Topbp1, Tyr, Vezt, Zfp830
